cfa-miR-190a
Canis lupus familiaris, miRDB v6.0

Method: targets predicted by MirTarget, scored from 50 to 100; a score above 80 is most likely real

Predicted targets, score 80 to 90 (33):
AP1S2, BLTP3B, BTF3L4, C27H12orf60, CDH12, CEP57, COL6A6, DEPDC5, DMD, F2R, FRMD4B, GPHN, GSTCD, ICA1L, KCNB1, LOC480600, MAGOHB, NBEA, NRG3, PAX5, PPTC7, SDCBP, SIKE1, SLITRK1, SMC6,
STK38L, STXBP3, SYNJ1, TRAM1L1, TRPS1, ZBTB41, ZNF133, ZNF527

Predicted targets, score 90 to 100 (21):
EPC2, NEUROD1, HECA, SAMD4A, TDRD5, KCNQ5, KLHL36, FNDC3A, HCN1, SLC6A14, YTHDF3, LOC487977, PKIB, TRIM36, CHD7, PGR, NLGN1, FGF14, TBC1D15, BACH2, ARPC5

Transcript models since retired from RefSeq, score 80 or more (134):
- XM_003432556
- XM_014109682
- XM_014114788
- XM_014111553
- XM_005626478
- XM_005641038
- XM_005619201
- XM_005622295
- XM_005619241
- XM_014118592
- XM_005633257
- XM_014111018
- XM_014118028
- XM_005615604
- XM_014111555
- XM_005631982
- XM_014115976
- XM_014115978
- XM_014118109
- XM_005633255
- XM_014107201
- XM_014107742
- XM_005615609
- XM_014111342
- XM_005618608
- XM_014112930
- XM_005639928
- XM_014111552
- XM_014111349
- XM_005618609
- XM_848148
- XM_005618605
- XM_014118155
- XM_014115971
- XM_005627037
- XM_014116197
- XM_014112408
- XM_014111347
- XM_014107203
- XM_014107200
- XM_005618610
- XM_859395
- XM_014113157
- XM_014118591
- XM_005618186
- XM_014113457
- XM_014118027
- XM_014109680
- XM_014107205
- XM_014112170
- XM_005628831
- XM_535589
- XM_005632319
- XM_014119450
- XM_014115975
- XM_005628830
- XM_014109679
- XM_005641032
- XM_014119448
- XM_014112265
- XM_014115973
- XM_014113156
- XM_005628836
- XM_859342
- XM_014117722
- XM_005634747
- XM_539997
- XM_005627035
- XM_014113872
- XM_014111554
- XM_014112167
- XM_014118154
- XM_014110384
- XM_005616767
- XM_005615667
- XM_014109681
- XM_005627039
- XM_005628837
- XM_005635524
- XM_005618607
- XM_014111343
- XM_005627034
- XM_005641037
- XM_005615603
- XM_014111344
- XM_014112264
- XM_546269
- XM_005632268
- XM_014110383
- XM_014113871
- XM_005634746
- XM_005638688
- XM_014111346
- XM_014107375
- XM_014110385
- XM_014113873
- XM_005632267
- XM_005615605
- XM_538149
- XM_014115972
- XM_014111016
- XM_014111556
- XM_005615607
- XM_014112634
- XM_005640081
- XM_545600
- XM_014121604
- XM_014112633
- XM_014113158
- XM_014109250
- XM_542656
- XM_846752
- XM_014109248
- XM_005637155
- XM_014119229
- XM_005635468
- XM_014115974
- XM_014117630
- XM_014111557
- XM_005641029
- XM_014109683
- XM_005618606
- XM_014119579
- XM_005641030
- XM_005615606
- XM_014111017
- XM_005637005
- XM_005621128
- XM_005622461
- XM_536248
- XM_005615611
- XM_014115449
- XM_005632318
- XM_014109247
